tetrahydrofolate interconversion
Xenopus laevis, Gene Ontology annotations

The chemical reactions and pathways by which one-carbon (C1) units are transferred between tetrahydrofolate molecules, to synthesize other tetrahydrofolate molecules.

Identifier: GO:0035999
Synonyms: folate cycle; folate transformations
Parent terms: is a one-carbon metabolic process; is a tetrahydrofolate biosynthetic process
Aspect: biological process
Evidence codes: IEA electronic annotation

Genes annotated directly: acts upstream of or within, IEA (7):
- mthfd1.L (methylenetetrahydrofolate dehydrogenase (NADP+ dependent) 1, methenyltetrahydrofolate cyclohydrolase, formyltetrahydrofolate synthetase L homeolog)
- mthfd1l.L (methylenetetrahydrofolate dehydrogenase (NADP+ dependent) 1 like L homeolog)
- mthfr.L (methylenetetrahydrofolate reductase (NAD(P)H) L homeolog)
- mthfr.S (methylenetetrahydrofolate reductase (NAD(P)H) S homeolog)
- shmt1.L (serine hydroxymethyltransferase 1 (soluble) L homeolog)
- shmt2.L (serine hydroxymethyltransferase 2 (mitochondrial) L homeolog)
- shmt2.S (serine hydroxymethyltransferase 2 (mitochondrial) S homeolog)
